GO term: regulation of membrane depolarization during action potential
Species: Gallus gallus
Database: Gene Ontology annotations
Description: Any process that modulates the rate, frequency or extent of membrane depolarization during an action potential. Membrane depolarization is the process in which membrane potential changes in the depolarizing direction from the resting potential.
Identifier: GO:0098902
Parent terms: is a regulation of membrane depolarization
Regulates: regulates membrane depolarization during action potential
Child terms with annotated genes: regulation of membrane depolarization during cardiac muscle cell action potential (2)
Aspect: biological process
Evidence codes: IEA electronic annotation

Genes annotated directly (1):
- PTPN3 (protein tyrosine phosphatase, non-receptor type 3): involved in, IEA

Further genes annotated to more specific terms (2):
CAV3, SLMAP
